Transcription factor: OLIG1 (oligodendrocyte transcription factor 1)
Species: Homo sapiens
Database: ChEA3, ARCHS4 co-expression library
Content: the 300 genes whose expression follows the factor's most closely across public RNA-seq samples

Co-expressed genes (300):
TNR, OLIG2, SOX8, SCD5, BCAN, PCDHGC3, MEGF11, EPN2, HTRA1, GPR37L1, APOD, NEU4, C1QL2, NLGN3, GPR17, GALNT13, CSPG5, SLC22A17, PDZD2, HIP1R, NKAIN4, CA10, COL20A1, DNER, C1QL1,
PLPPR1, EHD3, WSCD1, ZCCHC24, DSCAM, PLEKHB1, LIMS2, SMOC1, GPRC5B, LHFPL3, ZDHHC22, IGSF21, CST3, S100B, KCNIP3, RAMP1, SPOCK1, MT3, SYT11, FXYD6, BAALC, SHISA7, ATCAY, VSTM2B, KCNJ10,
RAB31, CACNG5, SEZ6L, AFAP1L2, PCDH15, FAM181B, VCAN, NAV1, KCNIP1, RTKN, FOS, SCRG1, PLXNB3, MTSS2, SNX22, PLPP4, FLRT1, ASIC1, CHADL, SIRT2, PMP2, TNK2, OMG, SEPTIN8, SHISA4,
ENHO, SLC6A1, SDC3, CSPG4, GPM6B, ATP6V0E2, OLFM2, PHYHIPL, ARNT2, NRCAM, SLITRK3, NDRG2, SLAIN1, TSC22D4, HAPLN2, PTPRZ1, GAL3ST1, ADGRB1, KCNF1, NCAM1, CADM4, GRID1, LRP4, ARHGEF4, TSPAN7,
GFAP, DLL3, KHDRBS3, ASTN1, DSCAML1, DCLK2, GABBR1, EXTL1, TSPAN3, SEMA5A, MARCKSL1, DPP6, EMILIN3, KANK1, BCAS1, TAFA5, ASIC4, ZNF462, GRIK3, PCDHGC4, B3GAT1, CD82, CTNND2, CACNG4, METRN,
SULF2, DAAM2, CNP, KCNQ2, SOX6, CLIP2, TSC22D1, ADCYAP1R1, APCDD1, ADORA1, FZD9, PDGFRA, CDR1, FA2H, ITM2C, KAZN, AMZ1, ATP1A2, PID1, PHLPP1, KAT2B, THRA, MYT1, MMP17, GDF1,
ATP1B2, PRR18, LINGO1, TMEM132C, XYLT1, NRXN2, FAIM2, ETV1, BRINP3, NACC2, SOX10, SHD, TRIM9, MTSS1, PAQR6, GNG7, MMD2, ADGRG1, DDR1, ZNF488, MAPK8IP1, BCHE, PSD2, SLIT1, ABCA2,
PTPRN2, DENND5A, IL17RB, IL17D, SPARCL1, LY6H, CLIP3, TTYH2, FAM168A, APBA2, DIPK1C, HIP1, COBL, ARC, SHC3, CEND1, TMEM229B, TMEM59L, ABAT, KCND2, TSPYL4, CADM2, CHAD, VIPR2, MAPT,
CERS1, FGF1, NCAM2, GRIK4, ALDOC, BMP7, QKI, ADGRB2, GRM5, COLGALT2, CTSF, MBP, PLPPR5, STK32A, NLGN2, FAM131B, CCDC50, TTC9B, FEZ1, PODXL2, CPNE2, PLAAT1, PIANP, RASSF4, ACAP3,
NEK4P2, TTLL1, ELFN2, LRRTM2, RNF157, MOBP, LRP1, ABHD2, DTNA, DGKG, CRYAB, P2RX7, BRINP1, APC2, GNAO1, PCDHGC5, LUZP2, TCEAL6, PCDHGA9, CHL1, VSX1, PDE4B, TYRO3, LRIG1, LGI3,
RGMA, AGAP1, LRRC4B, LRRC4C, GDI1, LRRN1, MMP16, NFASC, HIPK2, BRINP2, MAGED4B, COL9A2, GATM, RTN3, NTRK3, ZDHHC14, EVI5L, SHC2, FIBIN, THY1, NTM, ZNF677, PLPP3, TUBB4A, MLC1,
PHACTR3, MOG, NOTCH1, RASSF2, TCF12, CARNS1, CACNG7, B4GAT1, LMTK1, SEPTIN4, CREB5, COL9A1, LINGO3, NOVA1, ZNF853, DHCR7, KIAA1755, ASIC2, KIF3C, CHDH, OLFM1, ADAM22, DSEL, PLEKHH1, IFITM10
